# posterior part of anterior hypothalamic nucleus

Organism: Mus musculus
Source: Enrichr library Allen Brain Atlas
Set type: genes expressed above or below the brain average in a brain structure
Resource: http://www.brain-map.org/

Up-regulated or higher (301):
Abat, Acadsb, Adamts1, Adgrg1, Adra2a, Aida, Aldh4a1, Mak, Amhr2, Amy2b, Anapc4, Ankrd1, Ankrd2, Ankrd23, Hap1, Apoa5, Arl10, Armc9, Art5, Asb4, Ascl1, Ascl2, Asl, Atad5, Ate1,
Atoh1, Atp13a4, Atp8a1, Avp, Baiap3, Bcam, Bex4, Blcap, Bub3, C16ORF52, C17ORF80, C17ORF89, C5ORF42, Calcr, Camsap1, Cartpt, Cbln4, Ccdc180, Ccdc78, Ccdc82, Ccl24, Cd200, Cd99l2, Cdc7, Cdhr4,
Cgref1, Chrm5, Clcn5, Clec1b, Cnga4, Cnn2, Col22a1, Coq8b, Crybg2, Csn2, Ctxn2, Cul7, CYP2J2, Dapl1, Disp3, Dkk2, Dlk1, Dnai3, Dnajc11, Donson, Dpysl5, Dync2h1, Dynlt4, Ece2, Ecel1,
Eef1g, Efcab9, Epcam, Epo, Erp29, Esr1, Esyt3, Fah, Faim2, Fbxo10, Fbxo17, Fezf1, Fgfr3, Fggy, Fhl1, Fkbp4, Foxj1, Frat1, Frmpd2, Fxyd6, Gabrg1, Gabrq, Gad1, Gad2, Gal,
Galns, Galr1, Gap43, Get1, Gja1, Glg1, Gnai2, Gnl3l, Got1l1, Gpld1, Gpr101, Gpr17, Gpr171, Gpr50, Gps1, Gpx3, Gramd1a, Grap, Grb10, Grin3a, Grtp1, Gtf2h2, Ngb, Hc, Hcrt,
Hdac7, Hexim2, Hsp90aa1, Hspa13, Huwe1, Hyou1, Ifne, Igsf8, Il27ra, Isl1, Itga8, Itih3, Kcnip4, Kcnq1, KIAA1024L, Klhdc10, Krt8, Lca5, Lin28b, LOC728392, Lrrc15, Lrrc36, Ly6h, Ly96, Magel2,
Maob, Mapk15, Marchf7, Mcfd2, Mdh2, Mesd, Mindy4, N4bp1, Naa20, Napepld, Ndn, Nenf, Neu2, Nipal3, Nkain2, Nlrc4, Nnat, Nol3, Nova1, Npy2r, Nr5a1, Odad4, Oit3, Oprk1, Or56a3,
Or5ar1, Ormdl3, Os9, Otp, Oxt, Pam, Pcbp4, Pcsk1, Pcsk1n, Pcyox1, Pdgfra, Pdia6, Pdxk, Peg10, Pfdn5, Pgrmc1, Pgrmc2, Pigl, Pitpnm1, Plagl1, Plod2, Pmch, Podxl2, Poldip3, Pou5f2,
Ppp1r14c, Pkd1, Prkd3, Prmt2, Prpsap2, Prrt4, Psmb4, Psme1, Ptch1, Pusl1, Qpctl, Rai14, Rbm6, Rcn1, Rcn2, Rdh14, Rev3l, Rimklb, Ring1, Rpl31, Rps11, Rps12, Rps8, Rrp7a, Rs1,
RSPH3, Rtl5, Rxfp3, Samsn1, Scg2, Sdc2, Selp, Siglecl1, Six3, Slc12a4, Slc1a4, Slc25a15, Slc33a2, Slc37a1, Slc6a11, Slitrk6, Snapc1, Sncg, Spag16, Spag7, Spcs2, Spint2, Sptlc3, Srp72, Ssr1,
Ssr4, Stard3nl, Sult2b1, Tac2, Tacr3, Tbc1d8b, Tent5a, Th, Thsd1, Tial1, Timp1, Tlr9, Tm4sf20, Tmed10, Tmed4, Tmem176a, Tmem176b, Tmem183a, Tmem50a, Tmem59, Tmx1, Tmx4, Tra2b, Trh, Trhr,
Trim45, Tro, Ttc12, Ttll8, Tubgcp3, Ucn3, Upp2, Usp11, Usp29, Vat1, Vat1l, Wfdc5, Wsb1, Yod1, Zbtb5, Zcchc12, Zcchc18, Zdbf2, Zfp280d, Zfp407, Zfp57, Zfp830, Zmym3, ZNF23, ZNF483,
ZNF519

Down-regulated or lower (300):
A4gnt, Aadacl4, Acer1, Actr6, Adam11, Agbl1, Ahdc1, Ak7, Alg1, Amdhd1, Amtn, Ankle1, Ankrd12, Ankrd29, Ankrd53, Apobec4, Apol8, Arhgef19, Arl13b, Asb11, Asgr1, Atf7ip2, Bhlha9, Btbd16, Bzw2,
C10ORF107, C11ORF86, C11ORF88, C12ORF73, C15ORF61, C17ORF97, C19ORF67, C1ORF56, C3ORF20, C6ORF211, C7ORF31, C7ORF55, C8b, C9ORF173, Camp, Cav2, Cby2, Ccdc157, Ccdc93, Ccna1, Cd40lg, Cd7, Cdcp1, Cenpo, Cenpp,
Cfap251, Cfap70, Chit1, Chlsn, Clec16a, Cpa2, Crybb2, Crygc, Csf3, Cwf19l1, Cyp39a1, CYP4A11, DAZ2, Diaph1, Dio3, Dna2, Dnai1, Dnm2, Dolk, Dph1, Dppa2, Duoxa2, Dusp12, Egln3, Epha2,
Erf, Evx2, Exoc2, F2rl3, Fabp6, Faf1, Fam47c, Fam72a, Fam78a, Fbxl14, Fbxo24, Fcamr, Fgd4, Fsip1, Garin5b, Gata6, Gins3, Gna13, Gpatch2, Gpkow, Gpr150, Gpr18, Gramd2a, Grxcr1, Gtf2a1,
Gtsf1l, Guca2a, Harbi1, Heatr3, Hectd3, Hepacam2, Herpud2, Hes2, Hltf, Hmgcl, Hoxa6, Hoxa9, Hspb1, Hyal2, Ift20, Il23r, Il31ra, Il36g, Il9r, Ints5, Ipp, Irak4, Irf4, Itgb4, Izumo3,
Kcnk6, Kcnmb2, Kcnn1, Kctd5, KIAA1522, Kif9, Klhl6, Klk8, Klrd1, Krt32, Krtap15-1, Lactb, Las1l, Ldlrad3, Lgi2, Lmod2, LOC100505767, Lpin3, Lrch4, Lrg1, Lrig2, Lrp4, Lrrc39, Lrrc52, Lrrc56,
Lrrtm3, Lyl1, Mad2l2, Man2a1, Mapk14, Mblac2, Mc1r, Mettl4, Mfsd8, Mkks, Mllt10, Mlx, Mrgprx1, Mrpl24, Mrpl46, Mrpl55, Mtnr1b, Mtrf1l, Mybphl, Mylpf, Myo5b, Ndufaf4, Necap2, Nek3, Neto2,
Neurl2, Nudt22, Nudt6, Oaz3, Ofd1, Or2c1, Or51d1, Or6b1, Osm, Otc, Otop1, Pabir2, Pabpc1l, Parp10, Pbk, Pccb, Pcgf3, Pcp2, Pde6a, Pdlim4, Pdzk1ip1, Phlda2, Pigo, Pkd1l3, Pkib,
Pkn3, Pla2g4b, Plec, Pno1, Pnpt1, Pold3, Poll, Polr1f, Polr2g, Polr2h, Polrmt, Pop1, Pop7, Ppp1r14d, Psd4, Ptafr, Ptcd3, Ptchd3, Pxmp4, Rab32, Rab44, Rasef, Rbak, Rbpj, REN,
Rnf19a, Robo4, Rpf1, Rspo4, S100a14, Scarf2, Sclt1, Sctr, Sdhaf4, Septin12, Spic, Sgms2, Sh2d4a, Slc16a1, Slc25a46, Slc37a4, Rft1, Slc5a6, Smad6, Smc4, Snx17, Soat1, Spry3, St3gal6, Stk10,
Styxl2, Sucnr1, Sun2, Supt7l, Sycp3, Taf5l, Tafa4, Tbc1d22a, Tbp, Tbx22, Tbxa2r, Tcaf2, Tdg, Tktl2, Tmed5, Tmed6, Tmem132c, Tmem135, Tmem140, Tmem213, Tmem232, Tmem42, Tmtc2, Tpp2, Tppp2,
Trdmt1, Trim6, Ttc9, Ttll6, Tuft1, Txlna, Uba1, Ube2g1, Ube3b, Ubxn8, Umodl1, Unc50, Upp1, Vnn1, Vwa3b, Wdr73, Yipf7, Zar1, Zbtb45, Zbtb48, Zdhhc3, Zfp422, Zfp770, ZNF688, Zwilch
